microRNA set: N-acetylneuraminate metabolic process (GO:0006054)
Species: Mus musculus
Database: miEAA, GO Annotations indirect mature

microRNAs (8):
- mmu-miR-465c-3p
- mmu-miR-465b-3p
- mmu-miR-1958
- mmu-miR-26a-5p
- mmu-miR-743b-3p
- mmu-miR-465a-3p
- mmu-miR-743a-3p
- mmu-miR-15a-5p
